impaired natural killer cell mediated cytotoxicity
Mus musculus, Mouse Genome Informatics, Mammalian Phenotype annotations of single-gene genotypes

impaired ability of directed killing of a target cell by a natural killer cell through the release of granules containing cytotoxic mediators or through the engagement of death receptors

Identifier: MP:0005070
Synonyms: defective natural killer cell cytolysis; defective NK cell cytolysis; impaired natural killer cell mediated cell death; impaired natural killer cell mediated cell killing; impaired natural killer cell mediated cytolysis; impaired natural killer-cell mediated cytolysis
Parent terms: is a abnormal natural killer cell mediated cytotoxicity

Genes whose perturbation gives this phenotype (66):
- Ncr1 (natural cytotoxicity triggering receptor 1): Ncr1<tm1Oman>/Ncr1<tm1Oman> PMID:16565719
- Kctd9 (potassium channel tetramerisation domain containing 9): Kctd9<em1Beij>/Kctd9<em1Beij> PMID:31024568
- Il12b (interleukin 12b): Il12b<tm1Jm>/Il12b<tm1Jm> PMID:9529155
- Itgb2 (integrin beta 2): Itgb2<m3Btlr>/Itgb2<m3Btlr>
- Sh2d1b2 (SH2 domain containing 1B2): Sh2d1b2<tm1Vei>/Sh2d1b2<tm1Vei> PMID:19151721; Sh2d1b2<tm1.1Cpt>/Sh2d1b2<tm1.1Cpt> PMID:20962259; Sh2d1b1/Sh2d1b2<tm1.1Cpt>/Sh2d1b1/Sh2d1b2<tm1.1Cpt> PMID:20962259
- Gzmb (granzyme B): Gzmb<tm1Ley>/Gzmb<tm1Ley> PMID:16116214
- Il21r (interleukin 21 receptor): Il21r<tm1Day>/Il21r<tm1Day> PMID:11970879
- Sh2d1a (SH2 domain containing 1A): Sh2d1a<tm1Lyin>/Sh2d1a<tm1Lyin> PMID:16127454; Sh2d1a<tm1Cpt>/Sh2d1a<tm1Cpt> PMID:20962259
- Tbx21 (T-box 21): Tbx21<tm1Glm>/Tbx21<tm1Glm> PMID:11786644
- Il2rg (interleukin 2 receptor, gamma chain): Il2rg<tm1Cgn>/Il2rg<tm1Cgn> PMID:7831294; Il2rg<tm1Cgn>/Y PMID:7831294; Il2rg<tm1Wjl>/Y PMID:7697543
- Ifnar2 (interferon (alpha and beta) receptor 2): Ifnar2<tm1Pjh>/Ifnar2<tm1Pjh> PMID:17548588
- Fcgr3 (Fc receptor, IgG, low affinity III): Fcgr3<tm1Jsv>/Fcgr3<tm1Jsv> PMID:8769481
- Prf1 (perforin 1 (pore forming protein)): Prf1<tm1Sdz>/Prf1<tm1Sdz> PMID:8164737; Prf1<tm1Tsc>/Prf1<tm1Tsc> PMID:7972104; Prf1<tm1Tsc>/Prf1<+> PMID:7972104; 3 more
- Elf4 (E74 like ETS transcription factor 4): Elf4<tm1Nim>/Elf4<tm1Nim> PMID:12387738
- Cd244a (CD244 molecule A): Cd244a<tm1Kmle>/Cd244a<tm1Kmle> PMID:20962259; Cd244a<Chip>/Cd244a<Chip> PMID:23162753; Cd244a<Chip>/Cd244a<+> PMID:23162753
- Nfil3 (nuclear factor, interleukin 3, regulated): Nfil3<tm1.1Brad>/Nfil3<tm1.1Brad> PMID:19749763; Nfil3<tm1Look>/Nfil3<tm1Look> PMID:19995955
- Rag1 (recombination activating 1): Rag1<tm1Mom>/Rag1<tm1Mom> PMID:14557749
- Rab27a (RAB27A, member RAS oncogene family): Rab27a<ash>/Rab27a<ash> PMID:11266473
- Ticam1 (TIR domain containing adaptor molecule 1): Ticam1<tm1Tsse>/Ticam1<tm1Tsse> PMID:17190817
- Il2 (interleukin 2): Il2<tm1Hor>/Il2<tm1Hor> PMID:8235625
- Tnfsf10 (tumor necrosis factor (ligand) superfamily, member 10): Tnfsf10<tm1Mjs>/Tnfsf10<tm1Mjs> PMID:11801676
- Il18r1 (interleukin 18 receptor 1): Il18r1<tm1Aki>/Il18r1<tm1Aki> PMID:10227969
- Gm36723 (predicted gene, 36723): Gm36723<em1Flv>/Gm36723<em1Flv> PMID:28930659
- Dtnbp1 (dystrobrevin binding protein 1): Dtnbp1<sdy-Btlr>/Dtnbp1<sdy-Btlr>
- Vav1 (vav guanine nucleotide exchange factor 1): Vav1<tm2Bbd>/Vav1<tm2Bbd> PMID:11500824
- Inpp5d (inositol polyphosphate-5-phosphatase D): Inpp5d<m1Btlr>/Inpp5d<m1Btlr>
- Ets1 (Ets proto-oncogene 1, transcription factor): Ets1<tm2Jml>/Ets1<tm2Jml> PMID:9806641
- Hcst (hematopoietic cell signal transducer): Hcst<tm1.1Cln>/Hcst<tm1.1Cln> PMID:12426564; Hcst<tm1.1Dnax>/Hcst<tm1.1Dnax> PMID:17100879
- Prkdc (protein kinase, DNA activated, catalytic polypeptide): Prkdc<scid>/Prkdc<scid> PMID:7995938
- Rac2 (Rac family small GTPase 2): Rac2<M4Btlr>/Rac2<M4Btlr>; Rac2<M4Btlr>/Rac2<+>
- Snrnp40 (small nuclear ribonucleoprotein 40 (U5)): Snrnp40<em1Btlr>/Snrnp40<swp> PMID:31427773
- Tlr9 (toll-like receptor 9): Tlr9<tm1Aki>/Tlr9<tm1Aki> PMID:17389237
- Il15 (interleukin 15): Il15<tm1Imx>/Il15<tm1Imx> PMID:15845528
- Ifng (interferon gamma): Ifng<tm1Ts>/Ifng<tm1Ts> PMID:11801676
- Plcg2 (phospholipase C, gamma 2): Plcg2<tm1.1Kuro>/Plcg2<tm1.1Kuro> PMID:18203684; Plcg2<tm1Jni>/Plcg2<tm1Jni> PMID:16002670
- Foxq1 (forkhead box Q1): Foxq1<sa>/Foxq1<sa> PMID:6334024
- Stat1 (signal transducer and activator of transcription 1): Stat1<m2Btlr>/Stat1<m2Btlr>; Stat1<tm1Dlv>/Stat1<tm1Dlv> PMID:12370359; Stat1<m3Btlr>/Stat1<m3Btlr>
- Stat5a (signal transducer and activator of transcription 5A): Stat5a<tm1Mam>/Stat5a<tm1Mam> PMID:9841920
- Stx11 (syntaxin 11): Stx11<tm1Bupa>/Stx11<tm1Bupa> PMID:23042080
- Cd226 (CD226 antigen): Cd226<tm1.1Cln>/Cd226<tm1.1Cln> PMID:19029380; Cd226<tm1Shib>/Cd226<tm1Shib> PMID:19029379
- H2-M3 (histocompatibility 2, M region locus 3): H2-M3<tm1Crw>/H2-M3<tm1Crw> PMID:16476767
- Fcer1g (Fc receptor, IgE, high affinity I, gamma polypeptide): Fcer1g<tm1Tks>/Fcer1g<tm1Tks> PMID:9396764
- Lyst (lysosomal trafficking regulator): Lyst<bg>/Lyst<bg> PMID:489978; Lyst<bg-J>/Lyst<bg-J> PMID:8806787
- Klrk1 (killer cell lectin-like receptor subfamily K, member 1): Klrk1<tm1Dhr>/Klrk1<tm1Dhr> PMID:18394936; Klrk1<tm1.1Bpol>/Klrk1<tm1.1Bpol> PMID:19631564
- Il12a (interleukin 12a): Il12a<tm1Jm>/Il12a<tm1Jm> PMID:17389237
- Prdx1 (peroxiredoxin 1): Prdx1<tm1Rave>/Prdx1<tm1Rave> PMID:12891360
- Stat5b (signal transducer and activator of transcription 5B): Stat5b<tm1Hwd>/Stat5b<tm1Hwd> PMID:9841920
- Sh2d1b1 (SH2 domain containing 1B1): Sh2d1b1<tm1.1Cpt>/Sh2d1b1<tm1.1Cpt> PMID:20962259; Sh2d1b1/Sh2d1b2<tm1.1Cpt>/Sh2d1b1/Sh2d1b2<tm1.1Cpt> PMID:20962259
- Tyrobp (TYRO protein tyrosine kinase binding protein): Tyrobp<tm1.1Viv>/Tyrobp<tm1.1Viv> PMID:11021533; Tyrobp<tm1Lll>/Tyrobp<tm1Lll> PMID:11021532
- Map3k8 (mitogen-activated protein kinase kinase kinase 8): Map3k8<M1Btlr>/Map3k8<M1Btlr>
- Slamf7 (SLAM family member 7): Slamf7<tm1Vei>/Slamf7<tm1Vei> PMID:19151721
- 1700016L21Rik (RIKEN cDNA 1700016L21 gene): 1700016L21Rik<Tg(Itgax-HBEGF/EGFP)57Lan>/0 PMID:17389237
- Ifnar1 (interferon (alpha and beta) receptor 1): Ifnar1<tm1Agt>/Ifnar1<tm1Agt> PMID:12370359; Ifnar1<tm1Agt>/Ifnar1<tm1Agt> PMID:17190817; Ifnar1<tm1Pjh>/Ifnar1<tm1Pjh> PMID:17548588
- Lmbr1l (limb region 1 like): Lmbr1l<m1Btlr>/Lmbr1l<m1Btlr> PMID:31073040; Lmbr1l<em1Btlr>/Lmbr1l<em1Btlr> PMID:31073040
- Klre1 (killer cell lectin-like receptor family E member 1): Klre1<tm1Tgi>/Klre1<tm1Tgi> PMID:15069013
- Lcp2 (lymphocyte cytosolic protein 2): Lcp2<tm1Geha>/Lcp2<tm1Geha> PMID:18203684; Lcp2<m1Khoe>/Lcp2<m1Khoe> PMID:23162753
- Itgal (integrin alpha L): Itgal<tm1Bll>/Itgal<tm1Bll> PMID:15210787; Itgal<tm1Mak>/Itgal<tm1Mak> PMID:9637488
- Lrba (LPS-responsive beige-like anchor): Lrba<Gt(OST69142)Lex>/Lrba<Gt(OST69142)Lex> PMID:27824136
- Il15ra (interleukin 15 receptor, alpha chain): Il15ra<tm1Ama>/Il15ra<tm1Ama> PMID:18796634
- Klra15 (killer cell lectin-like receptor, subfamily A, member 15): Klra15<tm1.1Apma>/Klra15<tm1.1Apma> PMID:22661698
- Irf1 (interferon regulatory factor 1): Irf1<M1Btlr>/Irf1<M1Btlr>; Irf1<M1Btlr>/Irf1<+>
- Cebpg (CCAAT/enhancer binding protein gamma): Cebpg<tm1Aki>/Cebpg<tm1Aki> PMID:10587348
- Rnf19b (ring finger protein 19B): Rnf19b<tm1Jkorn>/Rnf19b<tm1Jkorn> PMID:19915045
- Il18 (interleukin 18): Il18<tm1Aki>/Il18<tm1Aki> PMID:9529155
- Ltbr (lymphotoxin B receptor): Ltbr<m3Btlr>/Ltbr<m3Btlr>
- Cd44 (CD44 antigen): Cd44<tm1Mak>/Cd44<tm1Mak> PMID:9637488
